Organism: Homo sapiens
Source: Harmonizome dataset ENCODE Transcription Factor Binding Site Profiles (part 1 of 2)
Set type: transcription factor binding site profile
Association: gene-transcription factor binding site profile associations by binding of transcription factor near transcription start site of gene in cell line
Measurement: transcription factor DNA-binding by ChIP-seq

Genes (5660):
TBC1D14, SERPINB8, COMMD3-BMI1, CCDC38, ZNF572, PTRHD1, MC1R, TERF1, RPL17-C18orf32, UTP15, CDC26, FBXL9P, SUFU, ZSWIM6, ZNF234, CACHD1, GRPEL2, STXBP3, ISY1, HELQ, TP53RK, CERS5, CFAP210, SEPHS2, PUS10,
NMRAL1, SPSB3, MLLT11, SPATA2, XRN2, DTD1, NOL8, ANKRD37, CHD2, RNASEH2B, ZSCAN29, BIRC6, ALDH7A1, ALKBH2, PRADC1, TSSC4, MED7, SCRN3, TIPARP, H3C7, DTYMK, LAMTOR3, ZNF805, SIX2, NUDT2,
STK11IP, ARIH2OS, CCDC77, ELP1, RPS15, ABHD2, AAK1, LOC728613, TCEANC2, ZNF680, ADH5, UFC1, SON, MMADHC, ZNF425, ORMDL3, NOP10, ETV6, SEC24B, NOPCHAP1, TCF3, TTC27, NDUFV1, WASHC4, ODAD4,
CHD1, ZNF736, TRMT1L, DPH7, TGIF2, NKIRAS1, CENPH, SPRED2, SPRY2, RMI2, AAGAB, GINS3, RALA, DDX25, DPH3, ZNF511, RPIA, ARHGAP1, EXOC3L1, TMEM179B, SDHAF2, IFT43, RRAGA, NCOR1, CREM,
KIF20A, ELOF1, REXO4, GNPTG, ICAM1, GPAA1, CCT4, KRT8, FOXJ3, CPSF7, FUNDC1, SRRM2, TRAF2, AGPAT2, CFAP251, KPNB1, FAM221A, MKKS, ZNF622, MAPDA, CEP170, DDX18, SLC5A6, CAAP1, C11orf65,
KIAA1191, SLIRP-OT1, LACC1, PRDM15, TSC2, OGFOD2, EIF2S2, FRS2, CAB39L, TICAM1, CNKSR1, BYSL, MOAP1, ZNF613, BCKDHA, SUGP1, DNAJC25-GNG10, IPO4, FZD8, ANKRD19P, PRPSAP1, MARS1, BRF2, HBP1, AKT2,
SHPK, ASB6, MAPK11, TECPR1, NPAT, LSM10, PDS5A, DNLZ, EXOC5, LINC00526, TRAPPC2B, RPL37, PROSER3, HSD11B1L, TBC1D19, SCAND3, PRH1-PRR4, TRMT10B, KCNH8, DZIP3, HAUS6, G6PD, SERPINH1, CUTA, ATP6V1A,
GMPR2, ZDHHC13, SLC35A1, RHPN1, EIF2AK3, ZNF283, VMA22, MED20, ABHD14A-ACY1, EDC3, CYB561A3, MAGEH1, BACC1, NUS1, VPS50, LAMB2, WDR48, CTDSP2, DUSP12, BIN3, ZNF252P, LOC100507373, DLG1, CCDC61, TFPT,
PANK3, MCF2L, LATS1, ZNF317, CENPT, GAPVD1, AGL, PRPF38A, SEC61G, UXT, AAMDC, SPIN2B, ZNF621, HIRIP3, CAPZB, NIT1, HSP90B1, DDX54, APTX, XPC, ZNF142, SLX9, CS, APEX2, RPAP1,
SYNJ1, ZFP91-CNTF, MED26, IFT27, ZNF16, NFKB2, IARS2, OCEL1, MIR3175, ARMH1, ARL16, PHB1, DFFA, TNK2, MNT, MRPL33, EME2, PTPN6, RAP1B, PPIL3, IREB2, HIBCH, ATP6V0D1, MIR3153, MEN1,
ELP2, PYROXD1, DSCC1, SYCE3, RGL2, TAF1D, SLC39A1, SRBD1, PISD, PSEN1, LUZP6, RNF216, LACTB2, POGLUT1, MSH3, FN3KRP, ENOX2, SBNO2, RPL10, EIF3F, RBM15, DNAJC27, ZNF837, L3MBTL2, TMLHE,
ENKD1, TPGS2, TSGA10, BZW2, CDK5, PHLDB3, SMPD1, LRATD2, RRAS, LOC100288846, SNRPE, TMEM115, SMG5, KAT5, SFI1, ZBTB49, GLIPR1L2, LRRC47, B3GALT4, PPP1R15B, NDUFB9, TAF13, OS9, TMC4, THBS3,
PYGO2, NKAPP1, ZNF696, CD46, PSMC5, PSMD4, PEX12, MNAT1, ZNF229, PHAX, CDC20, GTF2A1, FNTB, CCNH, AGK, SGMS1, SS18, SMAP1, EFHC1, LAMTOR4, ELOC, RECQL, METTL8, VEZF1, WDR83OS,
OST4, HELB, FANCD2, TRIP12, NOXA1, TMEM222, GSTO1, HIPK1, NF2, SNORD76, PHF1, CKS1B, ITFG2, PALS1, NOP16, UBE3B, GTF3C2, PIGO, MID1, LOC100289511, ULK4, ZNF7, HDAC8, CCDC157, ARIH1,
SUPT7L, WDR35, LZTFL1, SDF2, DNAJB14, TMEM44, ORC1, C17orf58, SLU7, KCTD11, GDF9, CHMP4B, RPS21, RMP64, PGAP6, CYP20A1, MLLT6, POLDIP3, SLEAR, SMG7, PABPC1, NECTIN1, HOMER1, IER2, RAD51C,
WDR27, SPPL2A, LPXN, CCNG2, RACK1, HSPBP1, CPAP, ACIN1, CCT8, DBNL, RAD50, PRKACA, UBE2N, ZNF239, NPDC1, SETD4, SAMD8, SLC35B1, TUBGCP2, C6orf89, PWP1, SAMD15, CEP131, ELAC2, NUFIP2,
BCL9L, SYAP1, DHRS11, KCTD20, TMEM41A, MTFP1, GPX8, ZNF26, ZFP41, ADCK5, MCM3AP, POM121C, IGBP1, SKIC8, MIR636, ZSCAN20, RPS11, NDUFA2, ING5, ZKSCAN4, LEMD2, KRIT1, STRN, EIF3K, TSFM,
AKAP17A, PDCD6, TTLL3, IP6K2, ZNF586, AKIRIN2, MIR4492, YIPF1, RITA1, GABPB1, NECTIN2, LRTOMT, THAP12, ALPK1, UBR1, NUP58, RIOK3, TOX4, LAMA5, ANKRA2, KLHDC4, RSL24D1, KCTD5, TMEM209, TEX14,
THOC2, BBS12, GATD3, WDHD1, BCL2L2-PABPN1, LANCL2, SNW1, UQCC3, USP22, SLC25A14, NUFIP1, HSP90AB1, BCL2L13, RPL36A-HNRNPH2, CINP, TENT5C, SLFN5, CYBC1, DESI1, B9D1, CLCN3, HPF1, CDK20, KMT5A, TTI1,
TMEM184C, RPL26L1, RNF34, CUL3, ZNF44, GPN1, MRPS30, MYCBP, USPL1, EXO1, MRPL16, TRIM41, COP1, STAMBP, RASSF3, TM9SF3, NDUFS3, TRAPPC11, EME1, GANC, SRSF8, NUP98, SPSB2, CUX1, CPSF1,
PXMP2, LIMK2, DHX33, RAD18, SLC4A2, PRPF38B, KIF9, ZNF525, AKT1S1, HMGN4, ZNF41, ZNF747, SFT2D1, THOC6, PDCD6IP, DCK, MZT1, ITGAV, MAP3K7, CEMIP, PPAN-P2RY11, RNF121, SCYL3, RRP15, ZC3HAV1,
CSNK1D, FAM217B, LSM4, TRMT2A, SOS2, MICU2, SMARCA2, RPS6KC1, NDUFC2, HSBP1, SLC25A40, PIMREG, SNX5, MIR659, EXOC3-AS1, SARS1, FOXH1, MFAP3L, HGS, HDGF, MIR4678, RNGTT, BLZF1, MINDY2, FUBP3,
IGFLR1, CPEB4, GTF2F1, LOC391322, CBR4, TBC1D9, TPP2, COIL, THAP3, NCLN, MIR3678, ZNF724, ZHX2, GCFC2, PCOTH, ZFAND2A, ACBD3, MIR4258, HEXA, MRPS18C, LMAN2, CCDC137, SF3B6, PEX13, LRRC8A,
LTO1, OTUD7B, ZNF518A, IDI1, ATG4A, ZNF37BP, MIR191, BANF1, SCLY, PPP4R3B, SMIM19, BAZ2A, NAB2, VPS4B, MBNL1, DIABLO, TSG101, GLRX5, CYB5R4, SAR1B, ITPKC, STAT3, YKT6, RPL19, CNPY2,
POLR1B, HSPB1, POLR2C, CCNDBP1, SLC25A38, ZNF551, TMA7, MIR4683, SLC35H1, TRMT61A, ZNF599, UGP2, VMP1, ZNF414, NRDC, SLC25A25, CREBZF, ZNF48, DDX56, DCTN5, NSD2, NSL1, CDC37L1, PEX11A, WDR70,
SNORA6, RABL3, SDCCAG8, LRRC59, RPL13AP5, CCT3, CDC42, EFCAB6, KHSRP, ATP5F1E, SLX4, PLCG1, MYD88, COX17, IFT20, USP38, MRPL35, PIGA, SNORD105, METTL17, LOC100131691, MRPL19, DTWD1, ABCA15P, MTTP,
BTF3, DHX30, CYB561D1, TMED3, ATXN10, LMTK3, NPC1, SERINC1, MCTS1, DPY19L3, RIOK1, SNORA21, DCP2, EGR1, PDCL3, DNAJA2, RPL21, SENP3-EIF4A1, DEPDC4, PMS2P4, GAB1, ZNF596, CAPRIN2, YBX1, FKBP1A,
NUMA1, CLCN2, TAF2, RFC4, ZNF773, TBL3, TANGO6, CARD19, ST20-MTHFS, COX14, C2CD2L, ARMH3, AP4E1, MRPL40, PSMB3, CYTH2, TRMT44, DENR, ZNF224, ZNF850, TBC1D8, FAM8A1, SOCS4, TMEM101, CHCHD3,
RRP12, ZNF500, TFB2M, LZIC, TRIM45, C19orf33, MAGEF1, AAR2, DGUOK, MPHOSPH10, ECH1, CDK5RAP2, PAXBP1-AS1, SLC39A9, RASA2, RSPH1, LAS1L, BAD, SCARNA16, MMAA, RCHY1, MRPL34, ZNF585B, RER1, MMUT,
LAP3, PEX3, SNRPA, SUGCT, RIPK2, WDR54, RWDD2B, STUB1, COA8, ZNF318, HIF1AN, FLVCR1, FTO, PSMD11, TMEM43, ZNF708, STAM2, UGGT2, OXSR1, ZNF808, PPP2R5B, FOXD3, MBTPS2, ATP6V1G2, MIR3197,
CPSF6, KHDC1, PSMD2, GPR107, ERI2, AP3D1, SMIM29, NTMT1, SUDS3, CORO2B, HOXC11, PAFAH2, POLR2F, POC1B-GALNT4, SMCHD1, ATXN2L, HAUS1, NCAPD2, HNRNPA0, FAAP24, NCAPG2, TMED7, POC5, KDM6A, SEH1L,
SLC35D2, CNNM1, PTGES2, TMA16, RPSA, SLX4IP, SPOPL, BTG1, GHITM, BLOC1S1, EPM2AIP1, LSM5, NAT9, CFL1, ALDH6A1, POLR2M, FBXO28, ZDHHC4, XIAP, ZNF160, RPL30, YEATS4, RABGGTA, FRYL, ATRAID,
ORMDL1, KDM5C, ZNF271P, DAZAP2, USP30, SDSL, NUP50, TMEM120A, EIF5A2, APPL2, MED14, PMS2P1, MTIF2, POT1, GOSR2, WWP1, HARS1, ETV1, DUS3L, MSL3, KARS1, SNRPD2, EDC4, ZNF707, SAMD4B,
SPTSSB, MTFR2, AIP, ERCC6L2, DHX15, CARD8-AS1, IP6K1, PAQR4, CNOT10, PTCD2, CHCHD5, KLHL9, LCOR, HERC4, PTS, CCT6A2P, SLC35A2, SEC24B-AS1, LTBR, E2F6, SIAH2, ZNF653, ZC3H11A, CBS, ZNF195,
CASP8AP2, POLR1G, FAN1, ZRANB3, BBLN, GOLGA3, ACLY, SIN3A, ANTKMT, CLDND1, RPS19, ACY1, NBEAL1, RABEP2, GMFB, AGAP11, PCNT, ADNP2, CLCN6, LRR1, FEN1, OARD1, RAB11A, FAM110A, YTHDF2,
KLLN, GHDC, DELE1, AP3B1, EMSY, COX8A, LRRC1, HAUS4, SMIM20, RPL13A, GOLPH3, GMCL1, NOLC1, GOLGA2, SVOP, CLN5, ARL6IP6, ZBTB2, HIGD2B, METTL6, PSMB6, QTRT2, KRTCAP2, AP1M1, ADIPOR1,
HSPA9, SPRTN, ZSCAN32, RRP9, SNRNP200, HSD17B10, HOXC5, LOC728323, TUSC3, LOC284080, DNTTIP1, ENTPD7, SNAPC4, RPL23AP53, ATP5ME, TMEM127, SWI5, SMARCAD1, ALMS1, ST20-AS1, ZNF121, TYW3, KAZALD1, ZBTB3, MIR3960,
TAF1, INVS, ZNF251, LINC00324, RPL7A, TRUB2, CCDC171, SNORA26, THAP9, SESN1, TCERG1, TAMM41, ANG, G3BP1, COQ4, TMEM41B, PPM1G, HRAS, ZNF548, GGPS1, PPP1R13L, PFDN2, SLC25A15, CACFD1, PDP1,
LRCH1, CPPED1, COX4I1, NRDE2, EMC1, YARS2, EEF1AKMT1, UBE2G1, ATAD3B, DNAAF19, METTL15, TPGS1, AOPEP, RAE1, SETD5, VRK3, DPH2, WDR74, CCPG1, RPS9, ODR4, GBE1, RNF13, COPS6, NDUFC2-KCTD14,
IRF2BPL, FAM227B, APPL1, ECHDC1, MCM7, MTMR6, PSMA5, BCLAF1, XRCC6, SMIM12, ZNF444, FERRY3, BOLA1, SNRPB, TMEM167B, MIR3609, LOC644961, MIGA2, CALR3, SHOC2, UPRT, ZNF202, PCGF2, ZNF200, COQ10B,
CTNNBL1, DDX59, RHPN1-AS1, FBH1, MITD1, TRIM44, SNHG8, TM2D3, RNU4ATAC, RNF167, SPHK1, WASH2P, TUG1, TSLIG3B, SMC6, TAB3, SIRAL2, ARID4A, TSTD1, COX7C, NUCB1, POLR3C, TMEM129, SCFD1, TRMT10A,
CCDC97, ERGIC1, PPP6R1, LHX2, MEPCE, DCUN1D5, COX18, ZNF319, RHBDD2, RTF2, COPS7B, DHRS7B, HOXA4, ZNF790, MIR3124, MED15, FUNDC2, GTF3C6, LOC100129518, COPG2, NBPF15, PDIA6, PJA2, MGA, ZNF485,
MRPL23, PCDHB3, C12orf60, CNOT11, C5orf63, UTP14A, GON7, TMEM243, DAPK3, ZNF593, CLPX, SNRNP70, FAM201A, SLAIN2, AP5Z1, SNORD59A, REPS1, SBDSP1, PPFIBP1, PYM1, CCDC90B, FANCC, EIF3I, RIN1, UBXN6,
ZMPSTE24, WTAP, RNH1, NNT, ARFIP1, TRAPPC6A, ZNF304, FIRRM, MAML1, DESI2, WARS1, LRRC45, SMARCAL1, CTDNEP1, TMEM126B, SETD6, TMEM175, STN1, RALGAPB, SSNA1, RSBN1L, SNHG3, ZNF345, DDX60L, NEMF,
TRIO, WDR93, NUP37, KBTBD4, UBE2F-SCLY, SYVN1, AZI2, HNRNPA1L2, ATP5MK, ING2, FUZ, KCTD2, G6PC3, EIF2B1, VPS25, STPG2, NAA30, ZFP90, MRPL48, ZNF598, PGAM5, MRM1, RAD17, CRELD2, INTS9,
C15orf40, HAPSTR1, GPATCH2L, PMF1-BGLAP, HOXC10, MACROH2A1, CRLF3, ATAD1, RPN2, SNORD58B, HSPA4, GDE1, NEDD1, ECHDC2, OCIAD1, ATG2B, SEC61A1, ARK2N, ZNF689, XPNPEP3, MDM4, CYB5D1, ATG4B, CHURC1-FNTB, SPATA33,
CARD8, FAM168B, PRAME, ENPP4, NOP58, IFT88, NPLOC4, TADA1, MIS12, PPP1R35, ZBTB5, MFN1, POLR2G, FBXO16, BRD9, UBLCP1, PDZD11, YWHAB, NRBP1, TERF2, GOLIM4, PCBP1, ATF7, ACBD6, MIR4761,
HNRNPA2B1, GOLGB1, HYCC2, MRPL58, KIF18B, MAN2C1, COG7, CCDC142, C5orf34, MIR4482, TSEN15, EPS8, FANCI, RPS12, CSTF2, GLYCTK, IL17RB, AIMP1, NUDT9, DNMT1, PEX16, NASP, ZNF101, HDGFL2, ZNF75A,
RB1, PPID, LRRC49, CHURC1, DHDDS, CEP57L1, LOC100505549, LOC647323, CLTA, SLC12A9, SP140L, MSL2, TPRG1L, RNF126, RWDD2A, CSTF3, ZNF579, TMCO1, LOC100129917, ETV3, SELENOO, LOC100506713, CLN3, DEPDC1B, ZBTB34,
ZNHIT2, ATOSA, ZC3H15, SSR2, OSBPL2, MED17, PSME3IP1, MICAL1, TEC, TIMM17A, MCM5, ID1, DRC4, RAB4B, ARHGEF12, UBR7, TRIM11, GNAI3, CCNC, ZKSCAN1, TRDMT1, ST7L, SAP30L, GTPBP10, POP4,
KATNA1, EBNA1BP2, EPS8L2, EDEM2, OGDH, C21orf58, ARFRP1, RNF135, DNAJC2, SNHG9, C20orf144, DTL, NCOA4, UCKL1, CDC40, NUDCD1, HERPUD1, CRELD1, FBXO5, AMDHD1, CARF, ANAPC11, TTK, CPS1, ZKSCAN5,
COG2, H2AC20, ECI1, BUD13, MAU2, ENPP5, BPGM, RPL38, MED10, CCDC146, DIAPH3, MRPL28, ALKBH3, FARSA, SEC23B, AAMP, COA6, CWF19L2, NR2C2, TCP1, NUP160, ZNF398, PPP6R3, DCBLD2, ADSL,
LOC100129361, SYS1, NF1, NPC2, C2orf68, PSMA6, ZNF628, SNRPC, NFATC3, FEM1B, MPLKIP, FRA10AC1, DARS2, MAP2K6, DNAH7, C1orf159, MAD2L1BP, INTS11, MOSPD2, PHOSPHO2-KLHL23, FKBP7, NDUFAF4, POLR2I, TAF7, ZNF436,
ITGA3, SLC39A3, RPS17, KIAA0319L, STK38L, EIF2B5, ACTN1, C9orf43, PRDM5, STAT6, LOC100289361, KAT6A, FANCL, FICD, ANKRD42, TRAK2, PMM1, FAM91A1, CTSO, EXOC8, CCDC40, DLST, GPN2, PRORP, LOC100506844,
SNORA64, CACNB3, QNG1, TMX3, TRAPPC2, HPS5, RASA1, PICK1, ALG8, RANBP10, CCDC15, BRMS1, ZNF473, MRPS12, WDR43, ATE1, CBLB, PMM2, METTL25, ZNF740, BTD, UFSP1, UVSSA, OBI1, ANKRD13D,
PITHD1, CAMTA1, RAB35, PCCA, RPL6, GLB1, TSEN54, ZPR1, ZNF780B, SERBP1, TRIM16, KLHL20, PALB2, NSD3, TJP1, CFDP1, EIF2S3, ANKHD1, BRIX1, AP4B1, PTPN1, EPB41L2, SAE1, ALYREF, CMC1,
PBX3, HDHD2, FMN1, PCYT1A, AZIN1, PEX6, SASS6, MCRS1, PUF60, OVCA2, LRRC46, COA3, NOP53, LAMTOR2, LINC00235, TRIB1, NEDD8, RPS29, STT3B, LOC648691, RNF216P1, TRMT11, B3GALNT2, FAM204A, SLC25A5,
STIL, DHX57, MAFG-AS1, LSM3, ZNF800, ARFIP2, NFKBIE, WASHC5, NEMP1, IRX2, MPC2, HSBP1L1, AAAS, FANCG, FBXL13, MRPL30, PPME1, ESRP2, CDK11A, ERBIN, RGL1, RMND5B, ZCCHC3, HMG20A, COMMD3,
PHLDA1, LARP4, ABHD14A, SNX1, LOC100132356, SNRNP27, SHQ1, EEFSEC, TBCK, POLM, EFCAB14, ALKBH6, EIF3H, ZNF846, NUDT8, ARRDC1-AS1, TAOK2, MICOS13, ZNF410, METTL26, PPIB, MTR, TBC1D10A, E4F1, PGGT1B,
LIN9, NOM1, PNPLA4, RPL7L1, DDX47, TOMM20, USP16, USP9X, ACTR8, DISP1, SPNS1, JUNB, LOC100287944, ATG12, DNAAF4-CCPG1, JAGN1, SPINT1, UBB, ZER1, SLC25A35, UQCR11, TIGD7, RAB40C, SGO2, GRK4,
LINC02870, PPP2R3C, ACTR3, DNAJC10, NDUFB3, LOC100287042, ATP5MC1, APBB3, NOC3L, SPRING1, MRPS22, INPP5F, TNFRSF10B, BRK1, MPPE1, DNAJB12, GPALPP1, SLC29A2, MDH1, C16orf86, HES1, PEX2, TMEM198B, UBXN4, CYSRT1,
PLGRKT, SNORD95, HIP1, FBXO9, GDAP2, NBR1, PBRM1, HACL1, RPL35A, TMEM109, ANKRD34A, WDFY3, SPA17, C11ORF48, SIX5, UPF3B, LOC100505715, KMT2A, TMEM187, ZNF668, BLOC1S6, RARS2, BDNF-AS, CMTR2, ZNF570,
MIR212, WDR87, TEDC2, TIMM9, PEMT, TFF3, NMT1, TIAL1, ZNF549, ZNF461, ARB2A, TMEM35B, PFDN5, MAL2, BKGD, BFSP1, ZNF136, GABPB1-IT1, FKBPL, C18orf32, FBXW7, CDK4, SRM, ZNF492, RAB7A,
INTS15, CLTC, UBE2G2, PLD3, SLC25A20, ABL1, ABHD11, TMEM9B, ZRSR2, HMBOX1, TM2D1, TTC4, H2BC11, CRCP, MAGED2, CDKL3, ZNF547, RALBP1, SRSF7, CALU, GSTO2, SPAG7, UBQLN4, ARF3, ZNF816-ZNF321P,
RNF181, TTC23, HLTF, RALB, SP3, LOC728819, FAM120B, CCNT1, OXA1L, L2HGDH, PIGF, NFKBIL1, PLOD3, GMPS, SPATA12, STPG1, RHBDD1, ZFYVE1, CAPZA1, CLDND2, DCP1A, MKRN1, IWS1, MRPL44, ABCD4,
IRF2BP1, SNAPC1, PIP4K2C, ATXN1L, LINC00111, ZNF45, ERLEC1, ZNF226, AP1S2, PRR14, SAT1, ADAT2, CIAO2A, TOMM5, DCAF13, AHCYL2, HHAT, SLC25A19, PSMC3IP, TMEM242, SNHG10, DHRS1, TM9SF1, GOLT1A, EEA1,
C2orf76, URM1, INTS12, BOD1, ZNF408, TEDC1, SLC9A8, MRPL42, RTKN, LPP-AS2, ADRM1, PREPL, MYG1, QSOX1, LDAF1, IMMT, ZNF22-AS1, ZSWIM8, DDA1, PSMD7, TNFRSF10A-DT, GOLGA7, ETFB, LOC729609, DYRK1A,
NHP2, PRCP, UQCRH, ZFP64, CHM, MRPL52, FBXW2, RPGRIP1L, RPL37A, PHC1, AEN, CRYZ, NDUFAF7, ARL6, TMEM50B, LIG1, SYNJ2BP-COX16, SCARNA2, ATF7IP2, GORASP2, MIR4479, UEVLD, FOXRED1, ACOT13, GTPBP4,
BNIP2, POLR3GL, FBXO24, ABHD13, SMUG1, CBLL1, POGZ, WRAP53, DDX19B, NSUN4, SLC35A5, ENTPD3-AS1, DCDC1, KLHL18, NIP7, PTPN12, MORC3, IPO7, SACK1H, RAD54L, ANGEL2, DNAAF2, ZZEF1, EIF3L, PDAP1,
RANBP1, ARHGEF2, PIGV, RMND1, CCDC28A, LOC374443, ZNF594, FAM50B, FAM76B, CDPF1, UMPS, ARSD, MIR4530, PCNP, FRG1, ZNF367, FBXL15, LIPH, MTBP, CDKN2AIP, PINX1, ZNF611, DCLRE1C, RAP2C, SMC2,
MOCS3, DHX8, SLC25A53, QPCTL, MYH9, TFB1M, DDX23, AFG1L, PNPLA8, SCARNA13, ACADVL, COPS5, TMEM147, PHF5A, ZMAT2, MOGS, MYL12A, CANX, CPSF4, ZFP62, TMEM260, MGAT1, SNAPIN, PSMD8, ARFGAP1,
ATP5MJ, OSER1, ZNF510, HSCB, TUFM, LRP10, TAF10, TESK1, PRP4K, KIF2A, NUCLEOLIN, CASP3, AREL1, B9D2, ABT1, ZFC3H1, HMBS, BRAT1, METTL2A, CCDC22, ZNF774, EBAG9, WDR24, CCAR2, CYB5D2,
SMAD4, WDR76, MOSPD1, RTEL1-TNFRSF6B, GBF1, C11orf24, TTI2, SSBP1, TTF2, ZDHHC5, AARS2, RAB5IF, SLC35F5, SLC71A2, ADK, CFAP20, POLDIP2, KCTD10, MIR4449, SRP54, NEDD8-MDP1, ZNF606, NCBP2, LONP1, MIIP,
NAA35, TSNAXIP1, UBE2L3, SPC25, PAN3-AS1, YWHAQ, PRR12, CDIPT, TMEM238, ZNF174, TRAF6, GNAI2, ASCC2, GM2A, BCS1L, DLL1, TARS2, ERCC4, LARP1B, TOMM70, DCUN1D3, FOSB, RALY, DR1, TNFRSF10A,
LOC100294362, FIMP1, IK, CCZ1, SLC25A32, PPIL4, ZBED11, GPS2, TEFM, TYW5, PARPBP, PDPR, CSAD, PHKA2, RAD23A, C8orf44-SGK3, NPHP3-ACAD11, TTC16, HSPH1, RRP36, PANX1, R3HDM1, SH2B1, PEX1, MAP3K3,
ING4, ANKRD54, NDUFS8, CLSPN, FANCB, MRPS2, WDR53, COPG1, ABCF2, CEP295, PLPBP, DUS1L, DNAJC1, FIS1, RPL15, SP110, AGGF1, KXD1, OMA1, GADD45G, MTMR14, COA4, SYS1-DBNDD2, WHRN, TSHZ1,
SRFBP1, AATF, FZD7, COX6A1, RDH10, FAM120C, MIR3928, KLHL32, TMEM91, CEP162, CCNL1, ITGB1BP1, SLC17A5, RPS3, CCDC39, WASF1, GSTK1, EAF2, SPCS1, GTF3C3, JMJD4, SARNP, FAM149B1, PRIMPOL, CDK7,
COA5, TK2, FBXO43, FANCF, MCM4, HTRA2, LOC100289495, SEM1, DDX46, KIF5C, PYROXD2, RDH14, OSBPL8, SLC41A1, AFF4, B4GALT7, RHOD, PDCD2, ENOPH1, MIEF1, DCAF1, EIF4E, KLHDC10, PC, ETAA1,
RPL39, PPIE, SNORA9, COPS4, ARHGEF39, ZDHHC11, HNRNPLL, CLOCK, SLC39A13, MGC72080, PPIL2, SNRPD3, SSBP4, NHLRC2, SNORA71D, PITPNB, FBXO45, CDK9, MDP1, H2AC11, MRPL2, SGTA, THUMPD3, SUB1, NFS1,
SUPT3H, IFT70A, GNL3, SLC38A12, C4orf33, SLC35C1, ELP5, TINF2, RPA2, HNRNPH1, GCC1, MGAT2, DALRD3, BRCA2, ZNF417, MTMR9, GABPA, ZNF776, AFG2A, GLS, SLC15A4, ISCA2, LRRC28, MRPL47, TMX2-CTNND1,
ERBB3, BIRC2, MDM2, MAP7, LTV1, EIF4E2, ZBTB48, MRPL43, MIR3913-2, LINC01465, ITSN1, ST20, EIPR1, TUBGCP4, RPL13, SEC11A, DENND4A, OSBPL11, ZNF268, PEX14, TULP2, ZFYVE19, FBXL12, TAF3, MAP3K11,
FMC1, MRPS26, BZW1, EXOC4, TRAIP, C1orf210, RTTN, ADAM10, LAMTOR5, SLC26A2, SNX3, ZC3HC1, COPB2, GPATCH2, YIPF2, SLC60A2, TSNAX, FNTA, ZSWIM3, RBAK-RBAKDN, DIDO1, TPX2, MED30, FAM13B, WDR73,
LPCAT1, MIR3646, C2orf42, ARL4A, MIR1281, RPL12, LNP1, MORN1, ZNF23, MARCHF6, PABPC1L, SIRT2, ACYP1, ZNF787, NEU1, TMEM79, DDB1, FAM222A, PCBP1-AS1, TUBA1B, ZNF552, MKRN2, FAM218A, ZNF695, CENPL,
TFRC, VAPB, ZNF546, C7orf25, SNRPB2, NCAPG, MDC1, CACYBP, POLE3, STT3A, UVRAG, H2AZ2, UGGT1, PANK2, PGK1, UBE2S, CHD9, FASTKD5, GART, PPP1R7, ZDHHC7, TBCC, MMP15, SNAP47, SLC35B2,
ASTE1, TRAPPC4, FAM89B, GIN1, MASTL, RPL27A, GRB2, CCDC124, DPY19L1, MPZL3, ZNF276, SDHC, CYB561, AGO3, SLC25A13, CCT6A, EMC8, ZNF180, PSMD10, GYS1, LRRCC1, THEM6, RACGAP1, ZNF143, ZFP14,
BAG1, LYAR, KIAA0825, NDUFC1, CEP290, TRRAP, HADHB, TAB2, DDX20, TIMM8B, WDR1, MTF1, ARPP19, NRAS, ITGB1, PPIL1, CREB3L4, PTCD3, CIP2A, ZNF235, ZBTB37, PLEKHG3, INTS5, DNM2, S100A10,
AP4M1, TXNL1, PHRF1, NR1H3, PRMT2IP, MIGA1, HNRNPC, PSMD12, MIR4727, RNF223, CIT, KATNB1, ATG7, PSMB4, RAD21, POFUT4, CUL9, ATF6B, PCLO, COPE, MTA2, RFC3, B3GALT6, SLC30A7, KAT8,
TECPR2, B3GNT3, ACTB, THEM4, LINC01547, TAF11, ZNF506, CHFR, H3-3B, BABAM1, BANP, SCAF8, WBP1, KIF14, ATP11B, ZCCHC7, NXT2, GNA12, CDK2AP2, VPS33A, ZNF780A, TOB2P1, UTP23, RNF6, GTF3C5,
CCDC121, TDG, DNAJC17, ZDHHC6, PSMB1, DNAJC27-AS1, TLE5, SETDB1, LMBRD2, VPS72, KIF11, POLR3F, GEMIN2, RNU12, ZDHHC24, PRC1, SH2D3A, CRADD, CDNF, NSUN5, SAP30BP, INO80B, ZNHIT6, SERINC4, UFL1,
ZPBP, EIF3D, FAU, H4C8, ICA1, PARD6A, CLUHP3, BCAT2, LOC100131564, LAT2, SLC25A44, WEE1, TMEM167A, KDSR, ARPC5L, MLLT1, PRKRIP1, GSK3B, SRD5A1, TRAPPC6B, NBR2, SLC35E1, STYX, HSPA5, ZSCAN26,
FADD, GUSBP4, PLK4, ARPC1A, ERCC1, SAP130, KDM4D, LOC100270746, MIR4515, ACYP2, MSRB1, OSGEPL1, NDFIP2, COMMD2, APLF, EXD3, PNRC2, PARN, COQ8B, ATG3, SFN, ETFDH, SF3A2, PPP1R9B, MELK,
USF1, TNFAIP3, ESCO1, SAMM50, CFLAR, TTLL12, SNRNP35, ZNF597, URB1-DT, LINC00265, AP1AR, INTS1, SZRD1, USP19, PDE12, SMIM26, TYK2, PHKB, KIF4A, STAG1, OCIAD2, CNTROB, MERTK, MTRF1L, RPUSD3,
BORCS7, STIP1, MICOS10-NBL1, PCNX4, GEMIN8, PIGT, ATXN7L3B, JOSD2, GOLGA1, RBM22, LRWD1, TOP3A, ZNF530, DHODH, BLCAP, COG5, RO60, BECN1, ITPKB, MIR3913-1, C19orf47, TOR1AIP1, ZNF567, NIF3L1, MIR935,
CD8A, MIR4781, LONP2, STK36, MIR3610, ATXN7L3, INO80, MARCHF5, CEBPZ, RAD51, PTGR3, OGFOD1, PDE6D, OTUD5, GMNN, EXOSC4, RILPL2, RABAC1, CEP55, S100A2, SRP19, SREK1, RPL18, TSC22D4, SPTBN2,
TMEM161B, BICDL3P, BAZ1B, LOC100507217, PARL, PAAF1, ZRANB2, PPP3CB, BABAM2, PDS5B, R3HCC1L, TMBIM4, SNORD15A, CYB5B, RPL36, CDK5RAP3, UBE2Z, LRRC58, PNPO, EXOC3, COX7A2, MRPL38, LSM1, TMED10, TRIM33,
DNAJB6, SNORA57, TIGD1, KIAA1958, SUMO1, CCNO, ZNF767P, SNORD35B, GCSH, TTLL5, ERMARD, VPS11, NAA60, MSX2, H2BC12, RAB5C, JADE2, KATNIP, POLD3, QARS, SACK1G, PRPF31, LOC644656, ERBB2, PTRH1,
ZSCAN31, SCO1, CBX3, LCMT1, ZNF625, CYFIP1, SNX11, RBMX, C8orf76, ARPC3, MIR4520-1, MAPKAPK3, HEBP2, TBC1D31, ANKRD28, MICOS10, C18ORF21, LEMD3, PIGY, TAF12, AHSA1, NOL6, TES, PEX39, DDX49,
ERICH6, HDDC3, ESRP1, ZFYVE26, RAD52, BRWD3, WDR4, TXNDC12, EIF2AK1, MORF4L1, ORMDL2, CTCF, DNAJC9, DDX6, C2orf15, CSNK2A1, SCAMP2, HNRNPR, TUSC2, SNORA7A, SGO1, GGCX, VWA8, VPS26C, TIGD2,
MCL1, LPP, C5AR2, RNF4, SCAMP3, UQCRFS1, NOP2, TIMM13, ABCC11, RPS19BP1, MTG2, DPY19L4, ARHGDIA, NSUN2, U2AF2, NCCRP1, NUP54, MAP3K13, MRPL21, SLF2, C2CD3, SMCR8, PSMA3-AS1, NDUFB7, AFTPH,
RPS6KB2, PIK3CA, TPD52L2, ARL6IP4, BTRC, SLBP, TMEM63A, EIF1AD, RLIM, SGSM2, KIF26A, PIGW, SMIM14, DNAJC14, RTL8C, PCGF1, METTL21A, MIB2, TP53, FUS, NAXD, LINC00612, CCDC7, DANCR, SF3B3,
RANGAP1, MTOR, C9orf40, COG6, MIR4536-1, ANKRD12, PRR15, RPS10-NUDT3, ANXA11, SDHD, CEP135, DCAF4, ATP7A, TXNDC9, CHMP4C, IGSF9B, ZNF670-ZNF695, FKBP2, ZNF564, ELP6, PML, EFL1, ZWILCH, TEN1, CFAP61,
VMA12, TAF1B, RFXANK, MTHFD1, TSACC, HIGD2A, USP37, RAB12, NDUFA13, MACO1, SNORA78, SLC52A2, CDC50B, ZNF277, WFDC3, DPP3, PILRB, C3orf38, MAN1A2, SLC44A1, LOC100506207, UQCRQ, BOD1L1, ADCK1, CDK11B,
BORCS8, GPATCH8, DNAL4, ZNF678, POLH, STYXL1, PAN2, COQ10A, CDC50A, TRMU, TSPAN6, IRX2-DT, TMEM14C, RSRC2, ZNF219, UBE2F, MANSC1, MTMR2, ZNF490, NOL7, PRELID1, CDCA8, PET100, KNL1, ZNF580,
FBXL8, ALG10B, FBXL18, LXN, MYL6B, SAXO6, ATG5, CTTN, TMEM68, TTC17, ZNF343, AGAP1, YIF1A, NARF, ZNF595, HYPK, CHMP4A, ZNF568, NUDT12, UCP2, MACROH2A2, BRAP, VCF1, ADPGK, METTL18,
MED31, IQCH, NOAZFP, SLC35B4, G2E3, RSBN1, GAK, CXXC1, UBA2, GPATCH11, ZNF687, ZC3H4, SYNJ2BP, KIF22, MZF1, EIF4ENIF1, E2F3, SZT2, CCM2, ATG14, RNF123, DHFR, USP33, CLPTM1, TBC1D5,
PTEN, DNAJB11, KBTBD8, ATP6AP2, GABARAPL2, ISG20L2, BACE1, CIPC, PIBF1, MIR484, B3GAT3, MTNAP1, BORCS5, CCDC25, RAVER1, DECR1, TIMM8A, LINS1, ZNF670, GRHL2, RPL8, ZNF815P, GPR108, FDXACB1, CDK17,
RPS16, ZNF302, MAP3K9, XPO6, CHLSN, TNRC6A, PRKAG1, WASF2, TMEM203, TMEM267, OTUB1, MTRF1, INPP5K, PRPF6, LOC100507634, ZKSCAN8, MIR425, GCN1, ULK3, GAR1, MINDY3, DDX24, SIRT7, TPRN, SNORD101,
AP3S1, DNAL1, CEP44, LINC02897, ZNF134, GNPAT, FYCO1, MOB4, PGP, PKM, NMB, SEC23A, PTGFRN, TBCCD1, UGDH, DIS3L2, MTPN, RSPRY1, MPDU1, CUL4A, BLOC1S4, NONO, PXT1, NABP2, RFX3,
NPHP3, MINPP1, PWWP2A, SLC33A2, DDX19A, EYA3, HMGCS1, HAX1, SNRPD1, TRIP13, CEP164, UNC50, MKS1, ZNF181, ZNF98, AKR1A1, AMACR, CAST, NRSN2, MRTO4, VPS35L, EFTUD2, DUS4L, ATP5MF-PTCD1, WAPL,
ZNF184, NFXL1, WDR25, OTUD6B, VPS13B, MRNIP, NDUFA1, CDK8, TMEM94, PGM2, KIF24, LCMT2, SIRAL1, TSNAX-DISC1, ZCCHC9, LMBR1, HNRNPDL, LRSAM1, CTDSPL2, STAG3L4, FAM111A, BMP4, ZNF875, C1orf74, RPS7,
FUT8, TUBG1, EED, VAC14, YTHDF1, U2SURP, ZNF446, RCC1L, STOML2, ITPA, XAB2, LARS1, CSTF2T, RPS13, TBC1D16, CYP4V2, ACTL10, RSPH3, CSNK1G1, SPAG8, ACTL6A, RBX1, TOE1, OSBPL7, ABI1,
LOC100630923, RRM2B, PPRC1, GPS1, NSA2, ALDH9A1, NCSTN, PDCL, ADIPOR2, OSBP, LTN1, EXOSC3, ECD, DROSHA, FLJ21408, LSR, IMPACT, COQ7, FBXO11, NEK9, RHEB, TSTD2, RPLP2, MBTD1, CHCHD2,
AMD1, PMVK, RPRD1A, CETN4P, YAE1, RBM28, HNRNPH2, STX10, CEP170B, SEMA4C, ACAD10, RPL28, MTMR1, ASF1B, NIPAL2, ODAD1, EDF1, LRPAP1, ALG12, SPPL3, ERGIC3, TKFC, MEA1, ACOX1, MRPL10,
SART3, ZNF233, ZNF213, USP24, TFE3, RTCA, CCDC117, GPC1, STXBP5, IFITM2, PDIA4, BIVM, SAMTOR, MARK3, SMC1A, PRMT7, MCM8, RPP40, AHNAK, WDR59, ALKBH5, SPG11, UBN2, HEATR1, ZNF836

Gene list: GABPA_MCF-7_hg19_2
